Organism: Homo sapiens
Source: Harmonizome dataset ChEA Transcription Factor Binding Site Profiles
Set type: transcription factor binding site profile
Association: gene-transcription factor binding site profile associations from low-throughput or high-throughput transcription factor functional studies
Measurement: association by data aggregation

Genes (203):
ABCC11 ABCD4 ACSL1 ADGRF1 AGR2 AGR3 ALDH3B2 ANKRD30B ANXA6 ARFGEF1 ARHGAP42 ARL3 ATP10A BCAM BCAS1 BTBD9 CA12 CALM1 CAP2 CASP7 CBFA2T3 CCDC125 CCDC57 CCDC6 CCL28
CCR6 CD55 CEACAM3 CERS2 CFAP141 CLMB CLPSL2 CRKL CUEDC1 CYP2A7 CYP2B6 DEFB109A DHCR24 DHX35 DLG5 DSTN E2F3 EBAG9 EOLA1 EOLA2 EPS15 ESR1 ESR2 FAM86C1P FANCD2OS
FGD6 FHL2 FKBP4 FLT4 FOXN1 FRAT2 FREM2 FSIP1 FUNDC1 GAL3ST1 GALNTL6 GPC6 GPR65 GREB1 GRIK3 GRIK4 GTF3C4 H3-4 HDAC11 HIPK1 HOXB3 HOXC10 IER3 IGSF3 IRX5
ITGA10 ITPR1 KAT6B KDM2A KRT18 KRT19 KRT23 LGALS8 LIMS1 LMAN2L LMCD1 LNPEP LNX2 LOC284912 LOC441956 LONP2 LRATD2 LRRC49 MAP6D1 MAPKAP1 MAPT MAX MB MDM2 MED13L
MED4 MICOS10 MIDEAS MLPH MPDZ MRFAP1 MS4A7 MTDH MYOF MYOG MYOM2 NBN NBPF1 NBPF10 NBPF14 NBPF15 NBPF20 NBPF3 NBPF8 NCOR2 NDST1 NEIL2 NKAIN1 NOTCH2NLA NT5C2
OSGIN1 PARD6B PCYT1A PDCD10 PDE2A PGCKA1 PGPEP1 PGS1 PHACTR1 PIP PON1 POTEB PPIAL4A PRKAB2 PRUNE1 PTP4A2 RALGPS2 RAPGEFL1 REEP5 RERG RGPD5 RGPD6 RGS7 RHOH RNF144B
RYR3 SCAP SCGB3A1 SCOC SEMA3C SERPINA1 SLC16A6 SLC24A3 SLC25A19 SLC25A36 SLC29A1 SLC9A8 SMARCE1 SOCS7 SPINK14 SPINK7 SPPL2A SPTLC2 STARD13 SYT12 TF TFPI2 THSD4 TJP1 TLE1
TMEM121 TMEM45B TMEM87A TMPRSS11E TNK2 TPM3 TPRG1 TRERF1 TRIM55 TRIM72 TUBA1A TUBB8 VEPH1 VPS37C WBP1L WDR26 WHRN WIPI1 WWP1 YTHDC1 ZBTB37 ZDHHC16 ZFP36L1 ZNF341 ZNF385A
ZNF529 ZNF552 ZNF587

Gene set: ESR1-20079471-T-47D-HUMAN
Study: PMID:20079471
